# Gonadoblastoma

Organism: Homo sapiens
Source: Enrichr library GeDiPNet 2023
Set type: genes associated with a disease
Resource: http://gedipnet.bicnirrh.res.in/

Genes (10):
- IGF2 (insulin like growth factor 2)
- H19 (H19 imprinted maternally expressed transcript)
- KCNQ1OT1 (KCNQ1 opposite strand/antisense transcript 1)
- DHH (desert hedgehog signaling molecule)
- MAP3K1 (mitogen-activated protein kinase kinase kinase 1)
- KCNQ1 (potassium voltage-gated channel subfamily Q member 1)
- WT1 (WT1 transcription factor)
- H19-ICR
- SRY (sex determining region Y)
- CDKN1C (cyclin dependent kinase inhibitor 1C)
